Organism: Canis lupus familiaris
Source: Gene Ontology annotations
Aspect: molecular function
Evidence codes: IEA electronic annotation

Genes annotated directly (1):
- IP6K2 (inositol hexakisphosphate kinase 2): enables, IEA

GO term: flavonoid binding
Binding to a flavonoid, a compound containing two or more aromatic rings, each bearing at least one aromatic hydroxyl and connected with a carbon bridge.
Identifier: GO:0097243
Parent terms: is a binding
